hypophysis
Rattus norvegicus, TISSUES (Jensen lab), knowledge channel; confidence from 1 to 5

A small oval endocrine organ that is attached to the infundibulum of the brain, consists of an epithelial anterior lobe joined by an intermediate part to a posterior lobe of nervous origin, and produces various internal secretions directly or indirectly impinging on most basic body functions.

Identifier: BTO:0001073
Parent terms: is a endocrine gland; part of cerebellum
Child terms with annotated genes: anterior lobe (14)
Aspect: BrendaTissueOBO

Genes annotated directly: confidence 4, UniProtKB-RC (295):
Acp1, Actb, Acvr1b, Adcyap1r1, Ahcyl1, Akap11, Akap8, Akr1a1, Aldh1a1, Amd1, Anxa2, Arf1, Arf4, Arl1, Arl6ip5, Arpp19, Asah1, Ass1, Atox1, Atp5f1e, Atp5me, Atp5mg, Atp5pb, Atp5pd, Atp5pf,
Atp5po, Atp6v0c, Atp6v1e1, Babam2, Bet1l, Bex3, Bud31, Bzw1, Bzw2, C20h6orf89, Calm1, Calm3, Ccnb1, Ccnh, Cct3, Cct5, Cd37, Cd48, Cd59b, Cd63, Cdc123, Cdc42, Cdipt, Cfdp1, Cfl1,
Cnbp, Commd3, Cops8, Cox6c, Crcp, Ctsl, Cxcl10, Dad1, Dap, Decr1, Dynll1, Dynlrb1, Ech1, Eef1a1, Elob, Eloc, Eno1, Eno2, Ensa, ENSRNOP00000040703, ENSRNOP00000041638, ENSRNOP00000043270, Ephx1, Etfbkmt, Fbxo6,
Fdps, Fmo1, Ftl1, Fxyd5, Gabarap, Gabarapl2, Ghrhr, Ghsr, Gipc1, Glo1, Glrx, Gng5, Gng5-ps3, Gnrhr, Gpr12, Gpx3, Gsta1, Gstm1, Gstm2, Gstp1, H2az1, H3f3a, H3f3b, Hadhb, Haus8l2,
Hba1, Hbb-b1, Higd1a, Hint1, Hnrnpd, Hsbp1, Hspe1, Ica1, Ifitm3, Igbp1, Igsf1, Jdp2, Krtcap2, Lcmt1, Ldhb, Leprotl1, Lgals1, LOC100359951-2, LOC100360087, LOC100911110, LOC103690821-2, LOC103690821-3, LOC103690821-4, LOC103690821-5, LOC103690821-6,
LOC362863, Map1lc3b, Map1lc3b2, Mdh1, Mest, Mgst1, Mif, Mif-2, Mrpl17, Msmo1, Mt1a, Mt3, Myl12b, Napa, Ncoa6, Ndufa5, Ndufv2, Ndufv3, Ndufv3-ps1, Nfkbia, Nip7, Npm1, Nr2f2, Nr2f6, Nsg1,
Nudt2, Nutf2, Oat, Parm1, Pcna, Pcp4, Pdcd10, Pdia3, Pdia4, Pebp1, Pecr, Pex2, Pgk1, Pitpnb, Pkm, Plat, Polr2g, Pomc, Ppia, Ppial4d, Pqbp1, Prdx1, Prdx2, Prdx4, Prelid3b,
Psma1, Psma6, Psmb2, Psmb6, Psmb7, Psmc1, Psmc2, Psmc3ip, Psmc4, Psmc5, Psme2, Ptp4a2, Pts, Rack1, Rack1-2, Ran, Resp18, Rgs19, Rpl10, Rpl10a, Rpl13, Rpl18a, Rpl23, Rpl24, Rpl27,
Rpl3, Rpl30, Rpl30l2, Rpl31, Rpl31-ps12, Rpl32, Rpl35, Rpl35a, Rpl36, Rpl36a, Rpl36al-2, Rpl36al1, Rpl37, Rpl37l1, Rpl39, Rpl5, Rplp1, Rpn2, Rps10l1, Rps15a, Rps17l3, Rps20-ps11, Rps20-ps12, Rps21-2, Rps23,
Rps24, Rps24l7, Rps26l6, Rps27, Rps29, Rps29-ps15, Rps3a, Rps6, Rps7, Rps9, Rpsa, Rsl24d1, S100g, Sdhd, Selenof, Selenos, Serpina3c, Serpini1, Skp1, Slc25a5, Slu7, Snu13, Snu13-ps5, Snx16, Sqstm1,
Srsf2, Srsf5, Ssr4, Sstr2, Sstr5, Stip1, Stmn1, Suclg1, Sumo2, Taldo1, Tbca, Tecr, Tef, Thrb, Thyn1, Timm8a1, Tmbim6, Tmem126b, Tmem176b, Tmem216, Tmsb4x, Tpd52l2, Trappc2l, Trhr, Tsc22d1,
Tshb, Tuba1a, Tuba1b, Tubb4a, Tubb5, Txn1, Uchl1, Ucp2, Vdac1, Vdac2, Vps28, Wdr12, Wfdc1, Xpnpep3, Yif1b, Yipf1, Ywhae, Zdhhc2, Zfp36, Zwint

Further genes annotated to more specific terms (13):
- Cox7c (cytochrome c oxidase subunit 7C)
- Agtr1b (angiotensin II receptor, type 1b)
- Ndufa9 (NADH:ubiquinone oxidoreductase subunit A9)
- Scg5 (secretogranin V)
- Mdh2 (malate dehydrogenase 2)
- Micos10 (mitochondrial contact site and cristae organizing system subunit 10)
- Hsd17b12 (hydroxysteroid (17-beta) dehydrogenase 12)
- Fahd2a (fumarylacetoacetate hydrolase domain containing 2A)
- Uqcc2 (ubiquinol-cytochrome c reductase complex assembly factor 2)
- Gapdh (glyceraldehyde-3-phosphate dehydrogenase)
- Nudt22 (nudix hydrolase 22)
- Laptm4a (lysosomal protein transmembrane 4 alpha)
- Rpl19 (ribosomal protein L19)
